Transcription factor: CEBPZ (CCAAT enhancer binding protein zeta)
Species: Homo sapiens
Database: DoRothEA, low-confidence levels D and E
Confidence scale: A (highest, curated) to E (lowest, predicted from motifs or co-expression)

Confidence D, negative mode of regulation (2):
COL11A1, MLH1

Confidence D, positive mode of regulation (341):
ABCA11P, ABCA7, ABCB8, ABHD2, AC000068.5, AC002116.7, AC002116.8, AC062017.1, AC062029.1, AC104534.3, ACAP2, ACOT8, ACTB, ACTG1, ACTR1A, AGPAT1, AK2, AKAP8, AKAP8L, AKT1S1, AKTIP, ALKBH6, ALKBH7, ANAPC15, ANAPC5,
ANKHD1, ANKRD16, ANKRD39, ANKRD54, ANKZF1, ANP32E, AP000442.1, AP2A1, AP4B1, APC, ASF1B, ATG9A, ATP5F1B, ATP5IF1, ATP5MC1, ATP5MF, ATP5MK, ATP5PD, ATP6AP2, BABAM1, BAZ1B, BCAS3, BCL2L1, BPGM, BTD,
C12orf60, C22orf39, C5orf34, C9orf85, CAMTA1, CANX, CBX5, CCDC159, CCDC61, CCT7, CDCA3, CDK2AP2, CENPA, CEP131, CGGBP1, CHASERR, CHD8, CIC, CKS1B, CNOT3, COL1A2, COPE, COPZ1, CRAMP1, CROT,
CRYZL1, CTBS, CTD, CTNS, CYB5A, CYTH2, DAPK3, DCAF11, DCAF15, DCAF7, DCLRE1B, DCTN4, DCUN1D4, DDOST, DDX39A, DDX49, DNAJB5, DNAL4, DNM2, DRC10, DRC3, EHBP1, EIF2AK3, EIF4A1, ELMO2,
EMC9, ENSA, EVI5L, FAM117A, FAM161A, FBH1, FBRS, FBXO24, FBXO8, FLAD1, FOXK2, FRMD5, FRYL, G3BP1, GATAD2A, GATAD2B, GBF1, GET3, GLRX5, GOLGB1, GOLPH3L, GPR108, GRK6, GTF3C5, GTPBP1,
GTPBP6, GZMB, H2AZ2-DT, HACL1, HBP1, HDAC11, HDAC4, HINT2, HMGCS1, HNRNPA1, HNRNPC, HNRNPL, HNRNPUL1, HOMEZ, HRAS, HSPB6, INCENP, ING1, INPP5B, ISOC2, JPT1, JUP, KAT6B, KAT7, KATNB1,
KCTD2, KDM4A, KDM4B, KHSRP, KLHL24, KMT5C, KPNB1, LCA5, LENG1, LIN37, LINC01003, LINC01968, LINC02145, LMAN2, LMBR1L, LRCH4, MACO1, MAF1, MAGI3, MALAT1, MAP3K11, MAP3K3, MCM7, MED19, MED29,
METTL13, MIIP, MIR142, MIR658, MMAB, MON1B, MPV17L2, MRPL18, MRPL4, MRTFA, MSANTD4, MSMO1, MTMR12, MTMR4, MTOR, MVK, MXD1, MYH10, MYL11, NAIF1, NDUFAF8, NDUFS8, NEMP1, NF2, NFATC2IP,
NFE2L1, NFYC, NGDN, NLK, NRL, NUBP2, NUDT21, NUMB, OGFOD1, OPA3, ORMDL2, OSBP, OSBPL2, PABPN1, PAF1, PAIP2B, PANK2, PCF11, PCLAF, PCYOX1L, PDCD11, PDXP, PEX13, PEX16, PHTF2,
PNKP, PPM1B, PPP1R3F, PPP2R1A, PPP6R3, PRADC1, PRKACA, PRMT1, PROSER3, PRPF31, PRR11, PTCD1, PWWP2A, R3HDM1, RAB11B, RAB3A, RAB3D, RAB40C, RAB4B, RAB5B, RBM15, RBM42, RCC1, RFX1, RFX2,
RNF5, RPGR, RPL18A, SARNP, SEC11A, SERTAD2, SFPQ, SHARPIN, SHC1, SIN3A, SKA2, SLC25A28, SLC25A42, SLC2A8, SLC39A1, SLC39A3, SMIM7, SNHG10, SOD2, SOX9, SP1, SP2, SPAG7, SPC24, SPG7,
SPSB3, SPTLC2, SREBF2-AS1, STIP1, STK11, STT3A, STX5, SUN2, SWSAP1, TANGO2, TCERG1, TCF19, TCF3, TDRKH, TEPSIN, THBS1, TMEM160, TMEM205, TMEM60, TMX2, TNRC6B, TOM1, TOM1L2, TOMM40, TOMM40L,
TOP2A, TPCN1, TRAF2, TRIM45, TRIP10, TUBB4B, UBALD2, UBP1, USF3, VBP1, VCP, WBP1, WBP11, WBP1L, WDR37, XRCC3, YIF1A, Z83844.1, ZBTB20, ZBTB3, ZBTB5, ZFYVE21, ZMYM2, ZNF143, ZNF324B,
ZNF44, ZNF555, ZNF564, ZNF574, ZNF584, ZNF654, ZNF687, ZNF691, ZNF721, ZNF77, ZNF776, ZNF837, ZRANB3, ZSCAN20, ZSWIM3, ZSWIM4
